Organism: Dictyostelium discoideum
Source: Gene Ontology annotations
Aspect: cellular component
Evidence codes: IDA direct assay

Genes annotated directly (1):
- pten (3-phosphatidylinositol 3-phosphatase): is active in, IDA PMID:17623773

GO term: cell cortex of cell tip
The region directly beneath the plasma membrane at the cell tip. The cell tip is the region at either end of the longest axis of a cylindrical or elongated cell.
Identifier: GO:0051285
Synonyms: cell cortex of cell end
Parent terms: is a cell cortex region; part of cell tip
